WWP2
Homo sapiens, miEAA, miRTarBase mature

microRNAs (17):
hsa-let-7a-5p, hsa-miR-1237-5p, hsa-miR-1268a, hsa-miR-1268b, hsa-miR-23b-3p, hsa-miR-26a-5p, hsa-miR-328-5p, hsa-miR-4488, hsa-miR-4697-5p, hsa-miR-4731-5p, hsa-miR-615-3p, hsa-miR-637, hsa-miR-6795-5p, hsa-miR-6853-5p, hsa-miR-6885-5p, hsa-miR-6887-5p, hsa-miR-7109-5p
